# SRF human tf ARCHS4 coexpression

Organism: Homo sapiens
Source: Enrichr library ARCHS4 TFs Coexp
Set type: genes whose expression correlates most with the named gene across public RNA-seq samples
Resource: http://amp.pharm.mssm.edu/archs4

Genes (299):
ABL1 ACIN1 ACTN4 AKT1 AKT1S1 ANAPC2 ANKRD52 AP3D1 APH1A ARFGAP1 ARHGDIA ARHGEF2 ATAD3A ATF4 ATP13A1 ATP2A2 ATXN2L ATXN7L3 AXIN1 BAG6 BAX BAZ2A BCL9L BLTP2 BOP1
BRD2 BTBD2 CAPN15 CAPNS1 CARM1 CBX4 CCAR2 CCDC71 CENPB CHERP CHMP4B CHTF8 CIC CIZ1 CLASRP CLCN7 CLPTM1 CLUH CNOT12 CNOT3 CPSF1 CPSF7 CSNK1G2 CTDNEP1 CTDSP1
CTDSP2 DAPK3 DAZAP1 DCAF15 DDX54 DENND4B DHX37 DHX38 DIAPH1 DLST DNM2 DOT1L DUS1L DVL1 DVL3 EDC4 EEF2 EHBP1L1 EIF3B EIF4G1 ELK1 EMD ERF ESRRA FAM168B
FBRS FBRSL1 FBXL19 FGFRL1 FHOD1 FLII FLNA FURIN FUS FZR1 GANAB GATAD2A GBF1 GCN1 GLYR1 GNAI2 GNB1 GNB2 GSK3A GTF3C1 GTPBP6 HCFC1 HDAC7 HDGF HIRA
HNRNPAB HNRNPL HNRNPUL1 HNRNPUL2 HNRNPUL2-BSCL2 HUWE1 HYOU1 ILF3 ILRUN INCENP INO80E INPPL1 INTS1 IPO4 IRAK1 IRF2BP1 ISY1-RAB43 KDM5C KHSRP KIAA2013 KIF1C KIFC1 KLF16 KMT2B KMT2D
LARP1 LASP1 LDB1 LMNB1 LMNB2 LSM14B LZTS2 MAFK MAML1 MAP2K2 MAP7D1 MAPKAPK2 MAZ MBD3 MEF2D MEN1 MFN2 MID1IP1 MINK1 MKNK2 MLLT1 MOGS MTA1 MTA2 MYBBP1A
MYH9 MYO1C MYO9B NCOR2 NDOR1 NDST1 NELFB NEURL4 NFE2L1 NMT1 NOP9 NUCB1 OGDH OGFR PABPC4 PBX2 PCBP1 PCNX3 PES1 PGAP6 PIEZO1 PKN1 PLCG1 PLEKHM2 PLXNA1
PLXNB2 PNPLA6 POLRMT POM121 POM121C PPAN-P2RY11 PPP1R12C PPP1R9B PPP6R1 PRAG1 PRKACA PRKCSH PRPF19 PRPF8 PRR12 PRRC2A PSMD3 PTBP1 PTPA PTPN23 RAB1B RAB35 RABL6 RAD23B RAPGEF1
RAVER1 RCC2 RECQL4 REPIN1 REXO1 RP11-958N24.1 RPS6KA4 RPTOR SART1 SBF1 SBNO2 SCAF1 SCRIB SCYL1 SDF4 SEC16A SELENON SENP3 SEPTIN9 SETD1A SF1 SF3A1 SF3A2 SH3BP5L SH3GL1
SKI SLC1A5 SLC2A4RG SLC39A7 SLC4A2 SLC7A1 SMARCD1 SMARCD2 SMG5 SMPD4 SNAPC4 SND1 SNRNP70 SPINDOC SRCAP SREBF2 SRRM2 SRRT STK11 STK40 STRN4 SUPT5H SUPT6H SYMPK SZRD1
TAF15 TAOK2 TBC1D9B TCF3 TEX261 TFE3 TLN1 TMEM214 TMEM250 TMEM259 TRAF7 TRAPPC10 TRIM28 TSPAN17 TTLL12 U2AF2 UBA1 UBE2M UBE2Z UBTF ULK1 UPF1 USF2 USP19 VARS1
VASP WDR1 WDTC1 WIZ XAB2 YBX1 YKT6 ZBTB12 ZC3H7B ZDHHC5 ZDHHC8 ZFAND3 ZMIZ2 ZNF282 ZNF316 ZNF512B ZNF592 ZNF598 ZNF710 ZNF768 ZNF777 ZNF787 ZNF865 ZYX
